Organism: Drosophila melanogaster
Source: Alliance of Genome Resources curated wild-type expression

Genes expressed here (4):
- DENR (Density regulated protein): (third instar larval stage, RT-PCR) PMID:25043021
- Desi (Desiccate): (larval stage, immunohistochemistry) PMID:20937803; (larval stage, RT-PCR) PMID:20937803
- Gbp1 (Growth-blocking peptide 1): (larval stage, RT-PCR) PMID:22355724
- sud1 (sudestada1): (third instar larval stage, RT-PCR) PMID:24550463

Further genes annotated to more specific terms (132):
- ogre (optic ganglion reduced)
- sn (singed)
- tim (timeless)
- Hr3 (Hormone receptor 3)
- tsh (teashirt)
- vari (varicose)
- cdi (center divider)
- CG2765 (uncharacterized protein)
- SPARC (Secreted protein, acidic, cysteine-rich)
- Eip93F (Ecdysone-induced protein 93F)
- js (jiangshi)
- Np (Notopleural)
- mthl1 (methuselah-like 1)
- l(3)j6B4 (lethal (3) j6B4)
- Rtnl1 (Reticulon-like1)
- CrebA (Cyclic-AMP response element binding protein A)
- hh (hedgehog)
- foxo (forkhead box, sub-group O)
- heca (headcase)
- l(2)00629
- CG42327 (uncharacterized protein)
- exp (expansion)
- Hn (Henna)
- Jra (Jun-related antigen)
- rt (rotated abdomen)
- mwh (multiple wing hairs)
- kibra (kibra)
- mthl10 (methuselah-like 10)
- lola (longitudinals lacking)
- betaTub56D (beta-Tubulin at 56D)
- Spn77Ba (Serpin 77Ba)
- for (foraging)
- m (miniature)
- ds (dachsous)
- MsrA (Methionine sulfoxide reductase A)
- Mes2 (Mesoderm-expressed 2)
- Lectin-galC1 (Galactose-specific C-type lectin)
- dsx-c73A (doublesex cognate 73A)
- dyl (dusky-like)
- sqh (spaghetti squash)
- tw (twisted)
- bark (bark beetle)
- hry (hairy)
- Cyp301a1 (Cytochrome P450 301a1)
- sano (serrano)
- corto (corto)
- Cht2 (Chitinase 2)
- Amph (Amphiphysin)
- smash (smallish)
- ect (ectodermal)
- flz (filzig)
- CG8066 (uncharacterized protein)
- pxb (pxb)
- Kdm2 (Lysine demethylase 2)
- sgg (shaggy)
- vvl (ventral veins lacking)
- trol (terribly reduced optic lobes)
- GEFmeso (Guanine nucleotide exchange factor in mesoderm)
- vri (vrille)
- lncRNA:CR43650 (long non-coding RNA:CR43650)
- cher (cheerio)
- stac (staccato)
- jvl (javelin-like)
- Pka-C1 (Protein kinase, cAMP-dependent, catalytic subunit 1)
- Uba1 (Ubiquitin activating enzyme 1)
- obst-A (obstructor-A)
- Btk (Bruton tyrosine kinase)
- klu (klumpfuss)
- spz5 (spatzle 5)
- Tbce (Tubulin-binding cofactor E)
- sls (sallimus)
- mas (masquerade)
- ovo (ovo)
- Blimp-1 (Blimp-1)
- Nos (Nitric oxide synthase)
- Alp1 (Alkaline phosphatase 1)
- dimm (dimmed)
- aft (adrift)
- e (ebony)
- Dll (Distal-less)
- Tl (Toll)
- trsn (translin)
- Cyp4ae1 (Cytochrome P450 4ae1)
- NT1 (Neurotrophin 1)
- Als2 (Amyotrophic lateral sclerosis 2)
- Ttd14 (TRPL translocation defect 14)
- dpp (decapentaplegic)
- G9a (G9a)
- Cyp18a1 (Cytochrome P450 18a1)
- CycE (Cyclin E)
- Awh (Arrowhead)
- caps (capricious)
- wg (wingless)
- Sdc (Syndecan)
- ct (cut)
- en (engrailed)
- shot (short stop)
- mir-965 (mir-965 stem loop)
- sha (shavenoid)
- y (yellow)
- SoxN (SoxNeuro)
- kune (kune-kune)
- sqz (squeeze)
- lncRNA:acal (long non-coding RNA:acal)
- per (period)
- CG16798 (uncharacterized protein)
- EcR (Ecdysone receptor)
- cold (coiled)
- alien (alien)
- Manf (Mesencephalic astrocyte-derived neurotrophic factor)
- D (Dichaete)
- hlk (hulk)
- Chc (Clathrin heavy chain)
- Dad (Daughters against dpp)
- pk (prickle)
- lectin-37Da (lectin-37Da)
- lectin-37Db (lectin-37Db)
- spz6 (spatzle 6)
- sr (stripe)
- cuc
- ptc (patched)
- gce (germ cell-expressed bHLH-PAS)
- Met (Methoprene-tolerant)
- esg (escargot)
- Eip75B (Ecdysone-induced protein 75B)
- l(3)E8-3-54 (lethal (3) E8-3-54)
- Ten-m (Tenascin major)
- crp (cropped)
- uif (uninflatable)
- Tg (Transglutaminase)
- GNBP3 (Gram-negative bacteria binding protein 3)
- Inx2 (Innexin 2)

Structure: larval integumentary system
Integumentary system of the late embryo or larva.
Identifier: FBbt:00005393
Synonyms: embryonic/larval integumentary system
Parent terms: is a integumentary system; part of larva
Child terms with annotated genes: larval apodeme (10); embryonic/larval cuticle (30); embryonic/larval epidermis (98)
